Organism: Xenopus laevis
Source: Gene Ontology annotations
Aspect: molecular function
Evidence codes: IEA electronic annotation

Genes annotated directly (1):
- sms.L: enables, IEA

GO term: spermine synthase activity
Catalysis of the reaction: S-adenosylmethioninamine + spermidine = 5'-methylthioadenosine + spermine.
Identifier: GO:0016768
Parent terms: is a transferase activity, transferring alkyl or aryl (other than methyl) groups
